Organism: Homo sapiens
Source: DisGeNET, curated associations
Class: Disease or Syndrome

Associated genes (8):
- CCND2 (cyclin D2): score 0.30; CTD; 1 papers
- MYH10 (myosin heavy chain 10): score 0.30; GENOMICS_ENGLAND; 1 papers
- THAS (thoracoabdominal syndrome): score 0.30; CTD; 1 papers
- SIN3A (SIN3 transcription regulator family member A): score 0.30; CTD; 1 papers
- HYDIN (HYDIN axonemal central pair apparatus protein): score 0.30; CTD; 2 papers
- IFT122 (intraflagellar transport 122): score 0.30; CTD; 1 papers
- CCDC88C (coiled-coil and HOOK domain protein 88C): score 0.30; CTD; 0 papers
- CRPPA (CDP-L-ribitol pyrophosphorylase A): score 0.30; CTD; 1 papers

Disease: Aqueductal Stenosis
UMLS: C2936786
